Organism: Homo sapiens
Source: Human Phenotype Ontology gene annotations
Further genes annotated only to more specific terms: 309

Genes with this phenotype in their diseases (2):
- FREM1 (FRAS1 related extracellular matrix 1): oculotrichoanal syndrome (OMIM:248450, 7/9)
- PEX19 (peroxisomal biogenesis factor 19): peroxisome biogenesis disorder 12A (Zellweger) (OMIM:614886)

Phenotype: Abnormality of the hairline
The hairline refers to the outline of hair of the head. An abnormality of the hairline can refer to an unusually low or high border between areas of the scalp with and without hair or to abnormal projections of scalp hair.
Identifier: HP:0009553
Parent terms: is a Congenital abnormal hair pattern; is a Abnormality of the scalp hair
Child terms with annotated genes: Abnormality of the frontal hairline (228); Preauricular hair displacement (6); Abnormality of the posterior hairline (118)
